# TERBIUM

Organism: Homo sapiens
Source: DSigDB
Evidence: text mining of abstracts

Genes named with it (1):
- CYREN (cell cycle regulator of NHEJ): PMID 23392443, 24251400, 24706614, 22790646, 24611467
